# HES7 (hes family bHLH transcription factor 7)

Organism: Homo sapiens
Source: ChEA3 tissue library, brain
Content: genes co-expressed with the factor in samples of this tissue

Co-expressed genes (300):
TMC5, FCGR2A, ADCY9, CCNL1, TAF1D, SCAND3, RABGGTB, TMEM107, CSKMT, ZNF75A, CHCHD2P7, SNHG32, WDR31, C19orf48P, IL32, ARGFXP1, CTC1, DBP, AQP10, S1PR3, NDUFS7, RP3-341D10.1, GABARAPL3, PAQR5, WDR74,
BLTP3A, ABCB5, RP11-1E11.2, GS1-388B5.3, C19orf67, RP11-440J4.2, CYP2D7, GAPDHP38, WASF2, SLC25A20P1, ZNF877P, ADGRE3, RP11-701H24.9, OR5BA1P, BTN3A2, IL33R, AC006328.1, AC012005.2, CSF2RB, ATP5MC3, RP11-1006G14.5, MAGED4, SAXO1, H2BC7, RFPL4AP3,
RP11-147B8.1, CSPG4P4Y, VN1R8P, PPP1R3A, TNFSF13B, MEMO1P4, TMEM238, GIMAP3P, RP11-20I23.3, SAMD13, FABP4, AP000435.3, AC010731.6, RP11-478C6.1, NOP56, ARGFX, RP11-262H14.5, MBL2, SIAE, PMS2P2, C12orf57, AC011295.1, LONRF2P1, RP5-964H19.2, BRAT1,
COA5, RP11-1K3.1, RP11-540D14.8, CSPG4P3Y, RP11-140L24.4, RP11-182E14.1, KLLN, VENTXP3, FAM231B, ZNF302, RP11-703I16.3, ESM1, DAW1, BNIP5, FP325331.1, RP11-304C16.2, SACK1A, RP5-837O21.2, BHLHE23, EEF1A1P6, EIF4A2, GNG5P3, NANOGP2, MBD3L2, AC005559.3,
CDC5L, PLEKHA3, HOXA10-HOXA9, RP4-560B9.4, RP11-17E4.1, LRRC52, PRR9, FGF16, RP1-69B13.2, XXBAC-B562F10.12, RPL7AP61, RP11-934B9.3, TRIM43, UBAP2, EMCN, FAM201B, RP11-208C17.4, H4C8, RP4-559A3.7, MRPL50P1, DUSP15, CH17-270A2.2, C16orf90, ANKRD26P1, GNL3,
BROX, RXFP4, SUMO2P1, NPM1P14, MUC2, ENPP7P9, CTD-3162L10.5, H4C1, RP1-34B20.21, RPS6KA6, OR2AT1P, RP11-536C10.14, PRB4, RP4-789D17.4, DMRTB1, H3C6, ROBO4, GFY, RP11-196G11.1, STBD1, MS4A2, EIF4A1, IGHV3-21, OAZ3, OSBPL10,
ANKRD1, AC002429.5, CROCCP4, ECM1P2, RBMX, RP11-747H12.4, TFEC, BMX, AC067940.1, ITGAX, ANO7L1, GAGE2E, RP11-114H24.4, RPL23AP48, SETP5, CICP13, SPG7, SCUBE2, BCL6B, BANK1, RP11-184C23.4, AC115115.4, RUNX3, BPIFB4, PCDHA2,
KLRC3, RP11-178C3.8, H2BC6, HTR3A, NDUFA5P4, PMS2P7, RHOF, RP11-298A10.1, CD93, NRL, RP11-346E8.1, H2BC26, CFAP251, RIMBP3B, SPATA31D2P, FOXB2, ADGRF3, PCDHB8, WBP1, H3C10, H3C7, KRT18P20, RCC2P1, RP11-141P6.1, PCDHB15,
H4C2, TRGV5, SLC31A2, ECSCR, HINT3, H3C11, RP11-252O18.3, RBMXL3, PRR29, VWFP1, ATAD3C, STAG3L1, CTD-2555K7.3, RP11-354K4.1, SP100, FFAR2, RP11-488L18.4, HS3ST6, ICAM2, DHH, SNHG33, DOK2, CTD-2006C1.13, H2BC8, GBP1P1,
RNF150, RP5-875O13.7, OR51A8P, H2AC8, CT45A6, TRPV2, CH17-124M20.1, FGF4, DNASE2B, NTMT2, RAB12, C16orf86, FGF8, CPA3, OR7E163P, CARD11, AC108059.4, NMNAT1P2, TPTE2P2, AC055876.1, STAG2, H2BC27P, ZNF414, H4C5, MTND6P15,
GADD45B, DPP9, ALPG, C10orf62, TNFSF18, F8A2, CHST5, UBAP2L, TNFSF4, RP11-72K17.2, OR7E89P, RPL3, HM190170.1, KCNJ15, DNMT3A, RP11-490H24.5, TRIM43B, EEF1A1P4, CTD-2583A14.10, PABPN1L, RP11-38O23.4, ARHGEF40, FOSB, COL6A4P1, TXNDC5,
HS3ST1, H2BC18, LRRC37A, CDHR5, AC003682.17, CCRL2, PWP2, PCDHGA10, CTB-179I1.3, IFFO2, EEF1A1P5, H4C15, MMP10, HNRNPFP1, GPRASP3P1, PDGFA, NAMPTP2, CYP2D6, RP3-455H14.1, AMTN, AC003002.6, KRT77, RPL23A, VDAC1P8, MTND5P9
